neovascular glaucoma
Rattus norvegicus, Alliance of Genome Resources disease annotations

A glaucoma characterized by narrowing of the anterior chamber angle secondary to neovascularization along the iris and iridocorneal angle such that the aqueous fluid outflow is blocked and intraocular pressure becomes inappropriately elevated leading to optic nerve damage and visual field loss. Neovascular glaucoma has symptom progressive peripheral vision loss, decreased vision, and pain, redness, and headache in acute cases. Neovascular glaucoma can be related to abnormal angiogenesis with ischemic retinal diseases, inflammation, diabetes mellitus, intraocular malignancy, and autoimmune diseases.

Identifier: DOID:1687
Synonyms: neovascular glaucomas; secondary angle-closure glaucoma with rubeosis
Parent terms: is a glaucoma
Evidence codes: IEA electronic annotation

Associated genes (3):
- Edn1 (endothelin 1): marker via orthology, IEA based on EDN1 (Hsa)
- Il6 (interleukin 6): marker via orthology, IEA based on IL6 (Hsa)
- Vegfa (vascular endothelial growth factor A): marker via orthology, IEA based on VEGFA (Hsa)
